Organism: Homo sapiens
Source: DSigDB
Evidence: text mining of abstracts

Genes named with it (53):
- FXYD5 (FXYD domain containing ion transport regulator 5): PMID 21834803, 20490794, 24119002, 22023368, 22805442, 19668237
- TNF (tumor necrosis factor): PMID 20062090, 20062090, 24588615, 20613784, 24596000, 24596000
- DCK (deoxycytidine kinase): PMID 20137114, 22490700, 21082931, 21030078, 22957815
- EFS (embryonal Fyn-associated substrate): PMID 23178543, 24797180, 23085832, 22677229, 23129746, 20062091
- CREBRF (CREB3 regulatory factor): PMID 22168274, 22035743, 21483000, 24048793, 22675167, 23086750
- BCL2L1 (BCL2 like 1): PMID 20544350, 20613784, 23353698, 24956101, 22072733, 21270755
- KLK8 (kallikrein related peptidase 8): PMID 21701532, 24098491, 23566572, 24068428, 24068428, 22009763
- CSF2 (colony stimulating factor 2): PMID 20124177, 20124177, 23808813, 23808813, 22988532, 21992675
- OPN1SW (opsin 1, short wave sensitive): PMID 21834803, 22728557, 22432070, 20214747, 20379115
- STAT3 (signal transducer and activator of transcription 3): PMID 22646928, 24211327, 20568281, 24107317, 22072733, 21979753
- CD52 (CD52 molecule): PMID 24507802, 21670470, 21030349, 24735962, 19895616, 22184513
- MTX1 (metaxin 1): PMID 21057555, 20140024, 24162612, 22967382, 22781605, 23998598
- IFNG (interferon gamma): PMID 24911872, 20435158, 20435158, 24106983, 23536884
- LDHA (lactate dehydrogenase A): PMID 22975820, 21789688, 20224269, 23688746, 21209468, 23413591
- CEBPZ (CCAAT enhancer binding protein zeta): PMID 22975820, 21775097, 21755276, 24143112, 22972131, 20614951
- IL15 (interleukin 15): PMID 22120986, 20849361, 24719405, 22312100, 23165502
- FCER2 (Fc epsilon receptor II): PMID 20620977, 21993667, 20620973, 24104591, 20364575
- CD40LG (CD40 ligand): PMID 20026377, 25048786, 22072733, 20634492, 21352196
- IL4 (interleukin 4): PMID 20716767, 20716767, 22072733, 22072733, 21352196
- BCL2 (BCL2 apoptosis regulator): PMID 22207686, 22743622, 22898870, 24467634, 21114538, 21750559
- SULT2A1 (sulfotransferase family 2A member 1): PMID 21429392, 20137114, 20625902, 21093051, 21483000, 20635386
- SAA1 (serum amyloid A1): PMID 23551397, 24623601, 22931664, 21518925, 22246086, 23724451
- TP53 (tumor protein p53): PMID 20935673, 23561474, 21885123, 20697090, 24164366, 22641291
- CASP3 (caspase 3): PMID 20001234, 20307198, 24467634, 21114538, 23595697, 20648016
- CD19 (CD19 molecule): PMID 24141651, 22184513, 22609040, 22890122, 22739160, 24104591
- CR1 (complement C3b/C4b receptor 1 (Knops blood group)): PMID 20711242, 21338705, 21232621, 23467126, 24876821, 20946966
- PGP (phosphoglycolate phosphatase): PMID 20122734, 22180426, 20878126, 20648016, 20613784, 24098491
- PLXNA3 (plexin A3): PMID 24304374, 22588927, 23394705, 20079864, 22739160
- TMED1 (transmembrane p24 trafficking protein 1): PMID 24985177, 19646755, 22739160, 24104591, 20364575
- MCL1 (MCL1 apoptosis regulator, BCL2 family member): PMID 20971952, 24141622, 22743622, 22619113, 21750559, 20335218
- INS (insulin): PMID 20085940, 20214747, 20079864, 21699383, 21225019, 21069103
- CD4 (CD4 molecule): PMID 23734904, 21447008, 20463575, 21848361, 21151186, 20346011
- FOXP3 (forkhead box P3): PMID 23940676, 20643476, 20643476, 21848361, 21985361, 21985361
- CD8A (CD8 subunit alpha): PMID 21848361, 25095503, 20587138, 20664354, 20557676, 20124177
- CSF3 (colony stimulating factor 3): PMID 22375409, 22801963, 24112249, 19900571, 21978702, 20714942
- NSG1 (neuronal vesicle trafficking associated 1): PMID 21241187, 23585524, 24296317, 22962562, 22675167, 23808769
- CD55 (CD55 molecule (Cromer blood group)): PMID 20711242, 23226042, 21338705, 22508825, 23225880, 21232621
- ATM (ATM serine/threonine kinase): PMID 22369572, 22149137, 22354567, 23585524, 22646928, 20933509
- AURKB (aurora kinase B): PMID 23376820, 22023517, 21979753, 22084681, 21326166, 20364575
- ATR (ATR checkpoint kinase): PMID 22132973, 22180426, 23169782, 20823161, 24956101
- IL2 (interleukin 2): PMID 20680271, 21130889, 21791425, 20085940, 20849361, 24719405
- YWHAG (tyrosine 3-monooxygenase/tryptophan 5-monooxygenase activation protein gamma): PMID 20062092, 22677229, 20685259, 20178854, 22526363, 24054720
- USO1 (USO1 vesicle transport factor): PMID 19543331, 20305699, 20661230, 20697371, 21258424, 21057555
- ZMYND10 (zinc finger MYND-type containing 10): PMID 22488407, 22527854, 23922990, 22246086, 24143112
- AP5M1 (adaptor related protein complex 5 subunit mu 1): PMID 20062092, 24119002, 22609040, 23584440, 22362122
- PGAP1 (post-GPI attachment to proteins inositol deacylase 1): PMID 20137114, 20625902, 21093051, 21483000, 22184513, 20635386
- CXCL12 (C-X-C motif chemokine ligand 12): PMID 24277076, 20335218, 24501217, 23850807, 21803855
- HBB (hemoglobin subunit beta): PMID 20634373, 22031451, 23046238, 24792997, 23176062, 22860921
- IL2RA (interleukin 2 receptor subunit alpha): PMID 22068660, 21985361, 20544350, 24596000, 24594618, 23683419
- STAT1 (signal transducer and activator of transcription 1): PMID 24335311, 20063384, 21352814, 23644631, 20568281, 21752694
- IGH (immunoglobulin heavy locus): PMID 20697090, 22898870, 21881978, 21093051, 21483000, 24652989
- CD34 (CD34 molecule): PMID 21447008, 22336644, 21572461, 21151186, 20498651, 21136583
- PR@: PMID 21743502, 24238639, 19862681, 24362366, 21922186, 21744994

Compound: 2-Fluoroadenosine
